Compound: LAPACHONE
Species: Homo sapiens
Database: DGIdb

Targets (27):
- ANXA5 (annexin A5): NCI
- ATXN2 (ataxin 2): DTC
- BAX (BCL2 associated X, apoptosis regulator): NCI
- BLM (BLM RecQ like helicase): DTC
- CDK2 (cyclin dependent kinase 2): NCI
- CYP1A2 (cytochrome P450 family 1 subfamily A member 2): DTC
- CYP2C19 (cytochrome P450 family 2 subfamily C member 19): DTC
- CYP2C9 (cytochrome P450 family 2 subfamily C member 9): DTC
- CYP2D6 (cytochrome P450 family 2 subfamily D member 6 (gene/pseudogene)): DTC
- CYP3A4 (cytochrome P450 family 3 subfamily A member 4): DTC
- EHMT2 (euchromatic histone lysine methyltransferase 2): DTC
- KDM4E (lysine demethylase 4E): DTC
- MAPT (microtubule associated protein tau): DTC
- MBNL1 (muscleblind like splicing regulator 1): DTC
- NFKB1 (nuclear factor kappa B subunit 1): DTC
- POLH (DNA polymerase eta): DTC
- POLI (DNA polymerase iota): DTC
- RECQL (RecQ like helicase): DTC
- RGS4 (regulator of G protein signaling 4): DTC
- SIRT1 (sirtuin 1): TTD
- SMAD3 (SMAD family member 3): DTC
- THPO (thrombopoietin): DTC
- TNF (tumor necrosis factor): NCI
- TOP1 (DNA topoisomerase I): TTD, TdgClinicalTrial
- TP53 (tumor protein p53): DTC
- USP1 (ubiquitin specific peptidase 1): DTC
- VDR (vitamin D receptor): DTC
